type Is motor neuron
Drosophila melanogaster, Alliance of Genome Resources curated wild-type expression

Any motor neuron (FBbt:00005123) that is synapsed via type Is bouton to some muscle cell (FBbt:00005074).

Identifier: FBbt:00007680
Parent terms: is a motor neuron
Child terms with annotated genes: larval RP2 motor neuron (34); larval RP5 motor neuron (12)

Genes expressed here (1):
- shakB (shaking B): (wandering third instar larval stage, in situ reporter) PMID:28285823

Further genes annotated to more specific terms (40):
Adf1, Alh, amn, bchs, beat-Ia, caps, ct, DIP-alpha, dpr10, dpr6, eve, exex, Fas2, ftz, futsch, grn, hkb, Jra, jumu, kay, kek6, Lim1, Lim3, Mad, mid,
nocte, Nrg, orb2, per, Ptp99A, RapGAP1, ringer, side-VIII, Toll-6, trol, tup, unc-5, VGlut, wit, zfh1
